Organism: Danio rerio
Source: Alliance of Genome Resources disease annotations
Evidence codes: IEA electronic annotation

Associated genes (2):
- zfpm2a (zinc finger protein, FOG family member 2a): implicated via orthology, IEA based on Zfpm2 (Mmu)
- zfpm2b (zinc finger protein, FOG family member 2b): implicated via orthology, IEA based on Zfpm2 (Mmu)

Disease: tricuspid atresia
A tricuspid valve disease characterized by a missing or abnormally developed tricuspid heart value at birth.
Identifier: DOID:0080169
Synonyms: Absent Right Atrioventricular Connection; tricuspid atresias; Tricuspid Valve Atresia; tricuspid valve atresias
Parent terms: is a tricuspid valve disease; is a congenital heart disease
